'de novo' pyrimidine nucleobase biosynthetic process
Bos taurus, Gene Ontology annotations

The chemical reactions and pathways resulting in the formation of pyrimidine nucleobases, 1,3-diazine, organic nitrogenous bases, beginning with the synthesis of a pyrimidine ring from simpler precursors.

Identifier: GO:0006207
Synonyms: 'de novo' pyrimidine base anabolism; 'de novo' pyrimidine base biosynthesis; 'de novo' pyrimidine base biosynthetic process; 'de novo' pyrimidine base formation; 'de novo' pyrimidine base synthesis
Parent terms: is a pyrimidine nucleobase biosynthetic process
Aspect: biological process
Evidence codes: IBA biological aspect of ancestor; IEA electronic annotation

Genes annotated directly (2):
- CAD (carbamoyl-phosphate synthetase 2, aspartate transcarbamylase, and dihydroorotase): involved in, IEA; IBA
- DHODH (dihydroorotate dehydrogenase (quinone)): involved in, IEA; IBA

Genes annotated directly: involved in, IEA (4):
CMPK1, CPS1, MTOR, UMPS
